# hsa-miR-3121-5p

Organism: Homo sapiens
Source: Harmonizome dataset TargetScan Predicted Nonconserved microRNA Targets
Set type: microRNA
Association: target gene-microRNA associations predicted using nonconserved miRNA seed sequences
Measurement: association by computational motif search

Genes (437):
TLR3, CTLA4, ADAM20, BDP1, FOXR2, RGS10, OR4N4, RNF112, TRAM1L1, SREK1IP1, XRN1, NANOGNB, ANKRD34C, PELI1, HCFC1R1, TLR8, MBP, CYP4F22, ZBTB14, CENPS, RANBP17, HAS3, ANKRD16, TIMM8B, CFL2,
LYRM2, PGM3, MCM10, ZBTB1, GLT6D1, MYH2, SLC22A15, ARHGEF37, PFAS, GAB4, SH3RF1, ELOVL4, BNIP2, KCTD9, B3GALT2, THEMIS, TMPRSS11D, TCEAL7, TRIM52, ST7L, HPS4, PLXDC1, ATPSCKMT, BZW2, SOWAHC,
RGS7, TMEM86A, POU4F1, PITPNC1, XRCC4, VPS8, RUNX1T1, AMIGO2, CCSER1, ARHGEF10L, ANAPC5, ACBD7, ZNF572, ZSCAN18, MACO1, PPM1K, TRIM22, HAL, PNPLA5, ATP6V1A, TAGAP, CTSC, FANCI, SLC16A1, IDI1,
NADK2, SH2D6, SNRPD1, CD160, SKA3, LINGO4, SFTPB, RPEL1, MS4A6A, RLIM, EXOC5, ZFTRAF1, KAT6B, VWA3A, TAB2, POLR1D, PPIL1, BLVRB, SCN3A, PGRMC1, NLRP4, COQ10A, TIMCC, COLEC12, LOC100287036,
PKNOX2, ROBO2, SIM2, CYP2U1, IL27RA, TMEM45B, ZNF37A, REEP1, RWDD4, KLRD1, BTLA, EPS8, SMIM15, SORCS3, SAMD9, CLEC18C, H3-3B, HPGDS, SPRR2A, GLIPR2, CAMSAP1, SPRR2F, FAM8A1, SPRR2B, CARF,
GATA3, CDKL4, DCK, SLC14A1, GARIN4, STK40, LINC02913, TRIB3, GEMIN8, GPN2, PAM, TCAF2, TSPAN13, WAC, PPIP5K1, PRPF38A, MGAT4A, PCLO, DGKI, FAM111B, LPGAT1, CSRP3, TMEM218, MPZL1, DNM3,
ITGA4, PDK4, RPA1, BRD1, SDR9C7, RXFP3, DCAF4L1, MAGEB16, EIF4E, UBXN10, GABPA, FGF1, ZFAND1, OR51E1, ZC3H12C, CHML, SIGLEC7, LY75-CD302, STK39, CPED1, POU2F1, CD302, ARHGEF33, RNMT, PRMT3,
PMPCB, CEP63, STRIP1, OPRM1, CABP5, FZD1, TEX2, TAF1, MAN1C1, C8orf34, LOC100505549, DTNBP1, CXCL13, BACE1, CSGALNACT2, ZNF407, CHMP3, PTCH2, CD93, RNF103-CHMP3, SFMBT2, APLF, PCDHB16, PAN2, CNTNAP3B,
MEGF9, CDON, C10orf55, NLGN4Y, CTSO, RBBP5, UNC5B, TNRC6C, ARHGEF3, RPL34, TMEM70, CPD, TRIT1, NDUFA10, KANSL3, ARHGAP5, FBXW10B, ENKD1, SS18L1, MAP4K5, CERCAM, TERF2, KCNH3, PRKRIP1, PGP,
TRPC4, PLD2, C1QTNF6, ERN1, HECTD2, EZR, ZNF800, ADRA1A, DICER1, TACSTD2, USP48, EDN1, P2RY14, RERG, TMEM97, UBE2Z, TRIM67, NMNAT3, ARL11, AAGAB, LARS2, SLC28A2, VPS13C, VCAM1, DPP6,
MVB12B, NOTCH2NLA, ZFP3, CRISP1, TUBB2B, MMP16, WFIKKN2, CLASP1, RBMXL1, FAM53C, PWWP2A, ATAT1, RNF224, RAD1, AMN1, FLNB, NES, MED12, PRELID2, WWC1, DCLRE1A, PLCXD2, TGFBR1, PCDH7, AMBN,
SLC2A6, PAK2, CLEC4D, SLC43A3, CRELD1, FIGN, NGFR, GOLT1B, GGT7, BIN1, TMEM212, PLLP, KIT, CELF2, RPS6KA5, PMVK, SOCS7, HMGXB4, NIPA1, GABRG3, PLXDC2, MUC13, RNPEP, MITF, TMLHE,
EHD1, SDC1, DEDD2, HNF4A, WDR1, ITGA3, ZNF493, HMGCS2, PTER, UBXN7, CCR8, MSX1, PLPPR2, STK24, ATG2B, PAPLN, EPPIN, OCSTAMP, SYTL5, HCCS, FBXO42, KLHL25, CDC25A, NID2, TGFBR2,
FBXW4, LANCL2, GALNT7, C2orf69, CLEC2D, THAP2, DNAAF8, COPZ2, FNBP4, FBXO30, SENP7, ZNF536, KMT5B, SMPD4, SEC14L3, FKBP15, POGLUT3, CD1D, H2AC4, CCNJL, LTB4R, THEM6, ERAP1, CRHR2, HMGB1,
ABCA12, RECQL5, CASP10, ABR, CHRNA6, MEIOC, SLC7A14, DIAPH1, IL33R, GABRG1, JMJD4, MSX2, C1orf74, HLCS, PLA2G3, AMT, CD200, HPCAL4, PIGF, NFIA, SLC6A7, YES1, LCORL, SCN8A, RMDN1,
ITIH5, CEP126, RAB15, ZNF302, P2RY8, SDCBP2, RFX3, EPOP, HCFC2, ACVR1, IGFALS, KATNBL1, MRPL19, ABCB9, ABCB5, CNNM4, USP35, ANO2, GTF2H1, UNC79, GPR85, MRPL47, PID1, IFITM10, NPNT,
ANOS1, PRDM1, PTGS1, STX3, TASOR, MICB, TLE4, ARHGAP12, VAPA, TIMM13, ADAMTS3, MTSS1, HTT, EPPIN-WFDC6, PIGX, AZIN1, NDUFA6, FGD5, SMU1, S100PBP, CCN2, TPD52L3, LGALS12, CLDN2, NUP98,
LIMK2, CECR2, OR2H1, ZBED1, ANO1, UBR2, USF3, CD36, PCDH10, RAD50, SLC44A5, AGO4

Link: http://www.targetscan.org/cgi-bin/targetscan/vert_70/targetscan.cgi?mirg=hsa-miR-3121-5p
